CTD Gene-Chemical Interactions
Organism: Homo sapiens
Source: Harmonizome
Chemical-gene interactions curated from literature

GUCY1A1, GUCY1B1 (3-(2-(4-chlorophenylsulfanyl)phenyl)-N-(4-dimethylaminobutyl)acrylamide)
KCNQ2 (10,10-bis(4-pyridinylmethyl)-9(10H)-anthracenone)
CYP19A1, FSHB, HSD17B1 (formestane)
CYP1A2, CYP2E1 (dimethyl mercury; A methylmercury compound that has formula C2H6Hg. (Chemical Entities of Biological Interest Ontology, CHEBI_30786))
EPHX1 (chrysene-5,6-oxide)
AHR (dibenzo(aj)anthracene)
ADRA1A, ADRA1B, ADRA1D, HTR1A, MAPK1, MAPK3 (BMY 7378)
BAX, BCL2L1, CASP3, CDKN1A, TP53, TP73 (2,2-bis(hydroxymethyl)-1-azabicyclo(2,2,2,)octan-3-one)
DPP7 (4-methoxy-2-naphthylamine)
CYP2A6 (3,5-dimethyl-2-(3-pyridyl)thiazolidin-4-one)
IFNG, IL12B, IL27, IRF1, STAT1 (I-152 compound)
OPRM1 (14-benzyloxy-4,5-epoxy-3-hydroxy-17-methylmorphinan-6-one)
TAC1 (cyclo(Gln-Trp-Phe-Gly-Leu-Met))
CREB1, GRIN1, MAPK1, MAPK3 (N-(4-chloro-2-((1,3-dioxo-1,3-dihydro-2H-isoindol-2-yl)methyl)phenyl)-2-hydroxybenzamide)
BCL2, CASP3, CCND1, ESR1, ESR2, PRL (1,3,5-tris(4-hydroxyphenyl)-4-propyl-1H-pyrazole)
HTR1A (1-(2,3-dihydro-1,4-benzodioxin-5-yl)-4-((5-(4-fluorophenyl)-3-pyridinyl)methyl)piperazine)
KCNH2 (L 706000)
CHEK2, H2AX (cis-diammine(pyridine)chloroplatinum(II))
ESR1, ESR2, RXRB (2-tert-butylphenol; An alkylbenzene that has formula C10H14O. (Chemical Entities of Biological Interest Ontology, CHEBI_34305))
CDKN1A (8-methyl-1,3,8-trichlorodibenzofuran)
CAT (7-(3,4 dihydroxyphenyl)-5-hydroxy-1-phenyl-1-heptene)
TNNT2 (bis(2-chloroethoxy)methane)
CHRM1, CHRM2, CHRM3, CHRM4, CHRM5 (5-(3-(3-hydroxyphenoxy)azetidin-1-yl)-5-methyl-2,2-diphenylhexanamide)
NGB, UROD (Sulfur; A chalcogen that has formula S. (Chemical Entities of Biological Interest Ontology, CHEBI_26833))
ALB, PTGS2 (3-(3,4-difluorophenyl)-4-(4-(methylsulfonyl)phenyl)-2(5H)-furanone)
CXCR2 (nicotinamide N-oxide)
SIGMAR1 (N-(2-(p-methoxyphenyl)ethyl)-N-ethyl-2-(1-pyrrolidinyl)ethylamine)
BCL2L1, BIRC5, CCND1, IL6, POU5F1, STAT3 (LLL12 compound)
CHEK1 (carbobenzoxy-leucyl-leucyl-norvalinal)
APAF1, CASP3, CASP9, KRT18 (HCV 796)
